NUBP1
Homo sapiens, miEAA, miRTarBase mature

microRNAs (22):
hsa-miR-106b-5p, hsa-miR-1203, hsa-miR-190a-3p, hsa-miR-3123, hsa-miR-365a-3p, hsa-miR-365b-3p, hsa-miR-3674, hsa-miR-3925-5p, hsa-miR-423-3p, hsa-miR-4487, hsa-miR-4509, hsa-miR-4732-5p, hsa-miR-4744, hsa-miR-4799-5p, hsa-miR-5011-5p, hsa-miR-6083, hsa-miR-6131, hsa-miR-615-3p, hsa-miR-6832-5p, hsa-miR-6886-3p, hsa-miR-93-5p, hsa-miR-938
